adenosine catabolic process
Dictyostelium discoideum, Gene Ontology annotations

The chemical reactions and pathways resulting in the breakdown of adenosine, adenine riboside, a ribonucleoside found widely distributed in cells of every type as the free nucleoside and in combination in nucleic acids and various nucleoside coenzymes.

Identifier: GO:0006154
Synonyms: adenosine breakdown; adenosine catabolism; adenosine degradation
Parent terms: is a adenosine metabolic process; is a purine ribonucleoside catabolic process
Aspect: biological process
Evidence codes: IBA biological aspect of ancestor; IEA electronic annotation

Genes annotated directly (2):
- ada (adenosine deaminase): involved in, IBA
- DDB_G0275179 (adenosine deaminase-related growth factor): involved in, IEA; IBA
